GO term: intrinsic apoptotic signaling pathway in response to DNA damage by p53 class mediator
Species: Gallus gallus
Database: Gene Ontology annotations
Description: The series of molecular signals in which an intracellular signal is conveyed to trigger the apoptotic death of a cell. The pathway is induced by the cell cycle regulator phosphoprotein p53, or an equivalent protein, in response to the detection of DNA damage, and ends when the execution phase of apoptosis is triggered.
Identifier: GO:0042771
Parent terms: is a intrinsic apoptotic signaling pathway in response to DNA damage; is a intrinsic apoptotic signaling pathway by p53 class mediator
Aspect: biological process
Evidence codes: IBA biological aspect of ancestor; IEA electronic annotation; ISS sequence or structural similarity

Genes annotated directly (4):
- DYRK2 (dual specificity tyrosine phosphorylation regulated kinase 2): involved in, ISS
- HIPK2 (homeodomain interacting protein kinase 2): involved in, ISS; IBA
- TP73 (tumor protein p73): involved in, IBA; IEA
- USP28 (ubiquitin specific peptidase 28): involved in, ISS

Genes annotated directly: involved in, IEA (5):
- DDIT4 (DNA damage inducible transcript 4)
- SIRT1 (sirtuin 1)
- SNW1 (SNW domain containing 1)
- EP300 (E1A binding protein p300)
- RPS27L (ribosomal protein S27 like)

Genes annotated directly: involved in, IBA (4):
CDIP1, TMEM109, TP53, AEN
